Disease: Slow Coronary Flow
Species: Rattus norvegicus
Database: Rat Genome Database disease ontology annotations
Description: A condition described by the presence of an unexplained delay in the progression of intracoronary contrast during angiography.
Identifier: DOID:9008848
Parent terms: is a Signs and Symptoms
Evidence codes: ISO sequence orthology

Genes annotated directly (1):
- Edn1 (endothelin 1): ISO PMID:15336804
